Organism: Rattus norvegicus
Source: Gene Ontology annotations
Aspect: biological process
Evidence codes: IDA direct assay; IEA electronic annotation; IMP mutant phenotype; ISO sequence orthology

Genes annotated directly (6):
- Clip3 (CAP-GLY domain containing linker protein 3): involved in, IEA; ISO
- Exoc4 (exocyst complex component 4): involved in, IMP PMID:16478790
- Josd1 (Josephin domain containing 1): acts upstream of or within, ISO
- Selenon (selenoprotein N): acts upstream of or within, ISO
- Serinc1 (serine incorporator 1): involved in, IDA PMID:16120614
- Znf750 (zinc finger protein 750): acts upstream of or within, ISO

Further genes annotated to more specific terms (64):
Chmp2a, Ephb2, Emd, Cav1, Reep3, Lemd3, Pex16, Dmkn, Cav3, Ptprd, Pex3, Pten, Spast, Nrxn2, Tmpo, Anxa2, Chmp6, Pacsin2, Chmp4b, Nrxn1, Chmp5, Magi2, Mir138-1, Stx4, Cdh2,
Chmp4c, Nlgn1, Chmp2b, Nlgn3, Chmp3, Rftn1, Ank3, Chmp1a, Stx2, Mir138-2, Col6a1, S100a10, Ugcg, Psap, Pex19, Il1rapl1, Cav2, Mafb, Ankle2, Banf1, Chmp7, Ube2m, Casp14, Chmp4bl1, Chmp1b,
Emp2, Tlcd1, Hdac3, Brox, Reep4, Ilk, Sptbn1, Lrp4, Tlcd2, Nlgn2, Iqgap1, Pex11a, Flot1, Lrch4

GO term: membrane biogenesis
A cellular process that results in the biosynthesis of constituent macromolecules, assembly, and arrangement of constituent parts of a membrane.
Identifier: GO:0044091
Parent terms: is a cellular component biogenesis
Child terms with annotated genes: peroxisome membrane biogenesis (4); membrane assembly (60)
